Solenopsis globularia littoralis: curated Gene Ontology annotations
Source: UniProt-GOA
Evidence codes: ISS sequence or structural similarity

social behavior (biological process, GO:0035176)
- Gp-9 (Pheromone-binding protein Gp-9): involved in, ISS

extracellular region (cellular component, GO:0005576)
- Gp-9: located in, ISS
